microRNA set: nucleosome binding (GO:0031491)
Species: Rattus norvegicus
Database: miEAA, GO Annotations indirect mature

microRNAs (2):
rno-miR-7a-5p rno-miR-7b
